# positive regulation of fibroblast migration

Organism: Homo sapiens
Source: miEAA, miRPathDB GO Biological process mature

microRNAs (11):
- hsa-miR-1-3p
- hsa-miR-138-5p
- hsa-miR-146a-5p
- hsa-miR-185-5p
- hsa-miR-21-5p
- hsa-miR-29b-1-5p
- hsa-miR-422a
- hsa-miR-4637
- hsa-miR-494-3p
- hsa-miR-625-3p
- hsa-miR-96-5p
